osmotic stress resistance: increased (hygromycin)
Saccharomyces cerevisiae S288C, Saccharomyces Genome Database phenotype annotations

Parent terms: is a osmotic stress resistance: increased

Genes whose perturbation gives this phenotype (1):
- EGO4 (Ego4p): overexpression, classical genetics PMID:27853904
